Organism: Homo sapiens
Source: Probes & Drugs

Targets (9):
- ALDH1A1 (aldehyde dehydrogenase 1 family member A1): biochemical pActivity 5.5
- CYP3A4 (cytochrome P450 family 3 subfamily A member 4): biochemical pActivity 4.6
- F2 (coagulation factor II, thrombin): biochemical pActivity 5.29
- GFER (growth factor, augmenter of liver regeneration): biochemical pActivity 5.17
- L3MBTL1 (L3MBTL histone methyl-lysine binding protein 1): biochemical pActivity 4.45
- MAPK1 (mitogen-activated protein kinase 1): biochemical pActivity 4.6
- PSMD14 (proteasome 26S subunit, non-ATPase 14): biochemical pActivity 5.33
- RECQL (RecQ like helicase): biochemical pActivity 4.55
- RORC (RAR related orphan receptor C): biochemical pActivity 4.6

Compound: PD210483
